microRNA set: UCAAAGU
Species: Gallus gallus
Database: miEAA, miRBase Seed family mature

microRNAs (1):
gga-miR-12209-5p
